GO term: Wnt signaling pathway, calcium modulating pathway
Species: Bos taurus
Database: Gene Ontology annotations
Description: A type of non-canonical Wnt signaling in which Wnt binding to its receptor on the surface of a target cell leads to an increase in intracellular calcium and activation of protein kinase C (PKC).
Identifier: GO:0007223
Synonyms: Wnt receptor signaling pathway, calcium modulating pathway; Wnt-activated signaling pathway, calcium modulating pathway
Parent terms: is a non-canonical Wnt signaling pathway
Aspect: biological process
Evidence codes: IEA electronic annotation

Genes annotated directly (1):
- WNT5A (Wnt family member 5A): involved in, IEA
